Set: Gout
Species: Homo sapiens
Database: Harmonizome dataset dbGAP Gene-Trait Associations
Description: Hereditary metabolic disorder characterized by recurrent acute arthritis, hyperuricemia and deposition of sodium urate in and around the joints, sometimes with formation of uric acid calculi. (Experimental Factor Ontology, EFO_0004274)
Set type: trait
Association: gene-trait associations curated from genetic association studies
Measurement: genetic association by data aggregation from genome-wide association and other genetic association studies

Genes (12):
MAP4K2, SLC22A12, SLC2A9, AGBL4, RELN, ASIC2, CNTLN, SF1, TLL1, PYGM, RASGRP2, GRIK2
